Organism: Homo sapiens
Source: DSigDB
Evidence: Therapeutic Target Database

Inhibitor (6):
- ABL1 (ABL proto-oncogene 1, non-receptor tyrosine kinase)
- PDGFRB (platelet derived growth factor receptor beta)
- KIT (KIT proto-oncogene, receptor tyrosine kinase)
- ABL2 (ABL proto-oncogene 2, non-receptor tyrosine kinase)
- FLT3 (fms related receptor tyrosine kinase 3)
- PDGFRA (platelet derived growth factor receptor alpha)

Compound: Flt-3 Inhibitor II
